intermediate filament cytoskeleton (GO:0045111)
Danio rerio, FishEnrichr library GO Cellular Component 2018

Set type: genes annotated to a Gene Ontology cellular component

Genes (13):
dspa, dspb, eppk1, evpla, inaa, macf1a, ngs, pkp2, pleca, ppl, smtnl2, syne3, zgc:172323
